# skin squamous cell carcinoma

Organism: Mus musculus
Source: Rat Genome Database disease ontology annotations
Evidence codes: IAGP association of genotype and phenotype; IEP expression pattern; IGI genetic interaction; IMP mutant phenotype; ISO sequence orthology

A skin carcinoma that has material basis in squamous cells.

Genes annotated directly (7):
- Knstrn (kinetochore-localized astrin/SPAG5 binding): ISO PMID:25194279; ISO PMID:30972880
- Fgf10 (fibroblast growth factor 10): IEP PMID:24582960; IMP PMID:24582960
- Pten (phosphatase and tensin homolog): ameliorates, IGI PMID:24582960
- Fat1 (FAT atypical cadherin 1): disease progression, IMP PMID:33328637
- Ddx5 (DEAD box helicase 5): ISO PMID:22548649
- Fyn (Fyn proto-oncogene, Src family tyrosine kinase): IAGP from MouseDO
- Ctcf (CCCTC-binding factor): ISO PMID:27974201

Further genes annotated to more specific terms (5):
- Tgfbr1 (transforming growth factor, beta receptor I)
- Notch1 (notch 1)
- Pik3ca (phosphatidylinositol-4,5-bisphosphate 3-kinase catalytic subunit alpha)
- Nlrp1a (NLR family, pyrin domain containing 1A)
- Notch2 (notch 2)

Identifier: DOID:3151
Synonyms: cutaneous squamous cell carcinoma; epidermoid skin carcinoma; spinous cell carcinoma; squamous cell carcinoma of skin
Parent terms: is a squamous cell carcinoma; is a skin carcinoma
Child terms with annotated genes: keratoacanthoma (5)
